Gene list: MP:0008332 decreased lactotroph cell number
Species: Mus musculus
Database: Enrichr library MGI Mammalian Phenotype 2017
Set type: genes associated with a phenotype

Genes (9):
- Cga (glycoprotein hormones, alpha subunit)
- Pax8 (paired box 8)
- Slc6a3 (solute carrier family 6 (neurotransmitter transporter, dopamine), member 3)
- Lhx3 (LIM homeobox protein 3)
- Gal (galanin and GMAP prepropeptide)
- Esr1 (estrogen receptor 1 (alpha))
- Npc1 (NPC intracellular cholesterol transporter 1)
- Prl (prolactin)
- Cdk4 (cyclin dependent kinase 4)
